Organism: Homo sapiens
Source: Harmonizome dataset GO Molecular Function Annotations 2015
Set type: molecular function

Genes (52):
- ACR (acrosin)
- ALB (albumin)
- ANG (angiogenin)
- AOC1 (amine oxidase copper containing 1)
- AOC2 (amine oxidase copper containing 2)
- AOC3 (amine oxidase copper containing 3)
- ATOX1 (antioxidant 1 copper chaperone)
- ATP7A (ATPase copper transporting alpha)
- ATP7B (ATPase copper transporting beta)
- CCS (copper chaperone for superoxide dismutase)
- COMMD1 (copper metabolism domain containing 1)
- COX11 (cytochrome c oxidase copper chaperone COX11)
- COX17 (cytochrome c oxidase copper chaperone COX17)
- CP (ceruloplasmin)
- CUTC (cutC copper transporter)
- DBH (dopamine beta-hydroxylase)
- DCT (dopachrome tautomerase)
- F5 (coagulation factor V)
- F8 (coagulation factor VIII)
- GPC1 (glypican 1)
- HEPH (hephaestin)
- HEPHL1 (hephaestin like 1)
- IL1A (interleukin 1 alpha)
- LOX (lysyl oxidase)
- LOXL1 (lysyl oxidase like 1)
- LOXL2 (lysyl oxidase like 2)
- LOXL3 (lysyl oxidase like 3)
- LOXL4 (lysyl oxidase like 4)
- METTL17 (methyltransferase like 17)
- MOXD1 (monooxygenase DBH like 1)
- MT-CO2 (mitochondrially encoded cytochrome c oxidase II)
- MT3 (metallothionein 3)
- P2RX2 (purinergic receptor P2X 2)
- P2RX4 (purinergic receptor P2X 4)
- P2RX7 (purinergic receptor P2X 7)
- PAM (peptidylglycine alpha-amidating monooxygenase)
- PARK7 (Parkinsonism associated deglycase)
- PRNP (prion protein (Kanno blood group))
- RNF7 (ring finger protein 7)
- S100A12 (S100 calcium binding protein A12)
- S100A13 (S100 calcium binding protein A13)
- S100A5 (S100 calcium binding protein A5)
- SCO1 (synthesis of cytochrome C oxidase 1)
- SCO2 (synthesis of cytochrome C oxidase 2)
- SLC11A2 (solute carrier family 11 member 2)
- SNAI3 (snail family transcriptional repressor 3)
- SNCA (synuclein alpha)
- SOD1 (superoxide dismutase 1)
- SOD3 (superoxide dismutase 3)
- TP53 (tumor protein p53)
- TYR (tyrosinase)
- TYRP1 (tyrosinase related protein 1)

Set: copper ion binding
Interacting selectively and non-covalently with copper (Cu) ions. (Gene Ontology, GO_0005507)
Link: http://amigo.geneontology.org/amigo/term/GO:0005507
